Compound: loxapine
Species: Homo sapiens
Database: DSigDB
Evidence: approved drug, PubChem bioassay activity

Targets (7):
- DRD1 (dopamine receptor D1): Potency 0.3981 uM
- DRD3 (dopamine receptor D3)
- HTR2C (5-hydroxytryptamine receptor 2C)
- HTR2A (5-hydroxytryptamine receptor 2A): Ki 0.00242 uM
- HTR6 (5-hydroxytryptamine receptor 6): Ki 0.05 uM
- DRD2 (dopamine receptor D2)
- DRD4 (dopamine receptor D4): Ki 0.009 uM
